rosmarinic acid TTD 00010688
Homo sapiens, Enrichr library DSigDB

Set type: genes related to a drug: targets, kinase assay hits, perturbation signatures and literature links
Resource: http://tanlab.ucdenver.edu/DSigDB/DSigDBv1.0/

Genes (17):
- APEX1 (apurinic/apyrimidinic endodeoxyribonuclease 1)
- BAZ2B (bromodomain adjacent to zinc finger domain 2B)
- BLM (BLM RecQ like helicase)
- EIF4H (eukaryotic translation initiation factor 4H)
- GAPDH (glyceraldehyde-3-phosphate dehydrogenase)
- GNAI1 (G protein subunit alpha i1)
- MAPT (microtubule associated protein tau)
- MCL1 (MCL1 apoptosis regulator, BCL2 family member)
- PABPC1 (poly(A) binding protein cytoplasmic 1)
- POLB (DNA polymerase beta)
- RECQL (RecQ like helicase)
- RGS12 (regulator of G protein signaling 12)
- SAE1 (SUMO1 activating enzyme subunit 1)
- THRB (thyroid hormone receptor beta)
- TYR (tyrosinase)
- UBA2 (ubiquitin like modifier activating enzyme 2)
- UBE2I (ubiquitin conjugating enzyme E2 I)
